Set: PMC10610499__F2
Species: Homo sapiens
Database: Harmonizome dataset PFOCR Pathway Figure Associations 2024
Description: TLR4 downstream signaling pathways (Pathway Figure Optical Character Recognition, )
Study: PMC10610499
Link: https://pfocr.wikipathways.org/figures/PMC10610499__F2.html
Set type: pathway
Association: protein-pathway associations extracted from figures in published literature
Measurement: association by literature curation

Genes (8):
- CD14 (CD14 molecule)
- IL6 (interleukin 6)
- IRF3 (interferon regulatory factor 3)
- LBP (lipopolysaccharide binding protein)
- MYD88 (MYD88 innate immune signal transduction adaptor)
- TLR4 (toll like receptor 4)
- TRAF3 (TNF receptor associated factor 3)
- TRAF6 (TNF receptor associated factor 6)
